Organism: Rattus norvegicus
Source: Alliance of Genome Resources disease annotations
Evidence codes: IEA electronic annotation

Associated genes (1):
- Rpe65 (retinoid isomerohydrolase RPE65): implicated via orthology, IEA based on RPE65 (Hsa), Rpe65 (Mmu)

Disease: retinitis pigmentosa 20
A retinitis pigmentosa that has material basis in mutation in the RPE65 gene on chromosome 1p31.
Identifier: DOID:0110353
Synonyms: RP20
Parent terms: is a autosomal recessive disease; is a retinitis pigmentosa
